RCOR1
Homo sapiens, Harmonizome dataset Pathway Commons Protein-Protein Interactions

REST corepressor 1. This gene encodes a protein that is well-conserved, downregulated at birth, and with a specific role in determining neural cell differentiation. The encoded protein binds to the C-terminal domain of REST (repressor element-1 silencing transcription factor). [provided by RefSeq, Aug 2011] (NCBI Entrez Gene Database, 23186)

Link: http://www.ncbi.nlm.nih.gov/gene/23186
Set type: interacting protein
Association: protein-protein associations from low-throughput or high-throughput protein-protein interaction data
Measurement: association by data aggregation

Genes (902):
RNF32-DT, TCP1, TUBGCP2, RBM4, RANGAP1, WAPL, ARB2A, AHNAK, POLR2A, NUP155, NR2F2, PHF12, UBC, DIAPH1, ANXA7, RNF2, REST, CCT8, SEC23A, SHC1, SMARCA2, DDX42, H2BC9, TUFM, UNC45A,
TUBGCP4, STK25, TXNDC5, SMC3, LDB1, RFC2, ZNF512B, MIER3, MATR3, BID, HNRNPC, TRMT1L, ARID4B, NFIC, INTS12, CARD10, PFDN2, PSMC1, U2SURP, NCOR1, STAG2, NR2C2, SRSF3, SNRPE, TRUB1,
PARVA, DEK, H2BC1, IMPDH2, DDX5, PFDN5, COPB2, PDCD6IP, CAPG, TTK, DSP, NR2C1, EIF2D, EMSY, CTNND1, COPS5, TMPO, NBN, CDK3, AMBRA1, ZNF521, RAE1, TSG101, ATM, ANAPC1,
IFFO2, ABCF1, MPP2, KIF2C, SRP68, MORF4L2, CPSF3, MPO, SNUPN, TUBGCP3, PSMD13, DDX21, SUPV3L1, RIOK1, PPM1D, INTS6, LRWD1, RPL7A, H2AC1, MOB4, CDK9, CHD3, SNRNP40, RALY, DYNC1LI2,
FYTTD1, IKZF2, DIAPH3, USP48, CSE1L, H2BC18, ZNF687, PRCC, LMO7, GCN1, RPS19, PKP3, PICALM, ACADM, CREB3L2, CDC20, EIF4A3, STRN, RBMX, LUC7L2, DOCK1, POLD1, TRIP4, DYNLRB1, RIF1,
GOLGB1, DYNC1I2, PKN2, HMG20A, LRRC1, YTHDC2, ZMYM4, CLP1, ARFIP1, TAF12, NARS1, TAF5L, HNRNPD, EPS8L2, UMPS, PDCD10, H2BC14, GULP1, HIC2, MAGED2, YWHAE, KNSTRN, TLK2, GPS2, DDX19A,
EXOC2, SEC23B, ARID1A, ZNF638, H2BC12, CCT6A, EXOC7, YLPM1, BZW1, HNRNPH1, H2AC19, CPSF1, CNOT3, GSE1, RPL12, GTF3C4, CPSF2, NUP37, PNN, PARVB, SNRNP70, PSMC4, RPL31, ORC3, TARDBP,
KDM1A, NPM1, RBBP7, SREK1, TUBB3, PFKM, STAG1, RPS13, NUP107, GTPBP4, TWF1, GTF3C2, BLM, CDYL, H3C2, MTA3, ANLN, EEF1A1, SMARCC2, H2BC7, PPFIA1, GMPS, PWP1, CWC15, EFTUD2,
DRG1, TRIM28, MBD2, SRP54, VBP1, EIF4A1, TRIM21, ERCC1, CDC27, RREB1, HSP90B1, KTI12, MYH9, SMARCA5, AP3B1, EEFSEC, MTREX, MED16, TUBG1, SNW1, DHX9, HSPA5, RING1, HNRNPA2B1, GLCCI1,
SCYL2, KPNA4, H3-4, EIF3H, TCF12, KPNA1, TRPS1, FASN, EXOSC10, DOCK5, ETF1, TUBB1, ERCC6L, LDLRAP1, GSPT1, RPLP0, H2AC4, PCNT, BCL7C, RBM17, MECP2, ELAVL1, PPP2R1B, SRSF1, CPSF7,
WDR5, BCAS2, CCT4, HNRNPM, KDM5A, PIGR, MIER1, KPNB1, PSMD2, MED4, LAS1L, KNL1, PUM1, CDC23, TMOD3, SEPTIN7, ROCK2, ARF4, PCF11, YY1, MYBBP1A, NOLC1, SNAI1, HNRNPU, DIDO1,
CAND1, NDC80, BZW2, INTS3, PUM2, PSMD11, PSMD12, MTA1, RCOR3, MBD3, COPA, POLR1C, CUL1, AKAP8, BUB1, POLR1A, UCHL5, SEC24C, IK, KHDRBS1, THRAP3, STRIP1, MED12L, CDK2AP2, BRD4,
FBXO38, SCRIB, PRPF8, ANAPC2, BTAF1, RBM10, BRD2, KANSL1, H2AC14, CDK2AP1, EML3, MAP2K4, VPS36, RBM39, NCAPH, USP7, EXOSC6, RFX1, DDX39A, DYNC1LI1, POLR2E, PLK1, KDM5B, RAD18, SNRNP200,
H2BC17, LRRC47, ARHGEF2, DYNC2I1, MORF4L1, KIFBP, RCOR2, HNRNPK, SUB1, TNRC18, SUPT16H, TOX4, EWSR1, SF3B3, PAK1, SNRPD3, DDX41, CDK1, PAK4, ILF3, GTF2I, NONO, EDC4, CSK, UBE2Q1,
LIMS1, SETX, KMT2D, TLN2, EIF3L, NFKB2, TUBB, UBE2N, HNRNPA3, GAPDH, RPS14, CNOT12, TUBB4B, PAXIP1, UBN1, MSH2, PHGDH, EIF3E, KANK2, MLKL, COPS3, ESD, ELP1, THOC1, INTS8,
CTBP2, SART1, CHD8, HIRA, PDLIM7, NRG1, MACF1, MAP2K7, HSP90AA1, STRN3, KIF11, PSTPIP2, RPS3, PPP1CA, DMAP1, VIM, SPTAN1, GNA14, TAF9, SEPTIN9, SSUH2, NUF2, H2AC13, ILF2, PCBP1,
UPF2, PSMC2, PRPF40A, TUBA1C, SUMO2, API5, DHX8, SMCHD1, ZNF609, ARGLU1, DYNLL2, DDX1, HSP90AB1, EIF2S1, STRN4, BBX, SMARCC1, SRP72, MIER2, EBNA1BP2, SNRPB2, PRKAR2A, H2AC6, POLR3E, ZMYM2,
IPO7, MDN1, PCBP2, CLINT1, HDAC2, PARP4, DDX39B, MED12, ARCN1, SPEN, BRD7, SF3A2, EXOC3, UBA5, MAD1L1, EXOC4, ETV6, RFX5, ITPK1, ING2, CLASP1, CCT2, VPS33B, HSPA12A, CHEK1,
RPL36, SKP1, NCAPG, SMC1A, ILK, GTPBP1, ARID5B, SYNCRIP, CCT7, ZNF326, RPL24, TBL1XR1, XRCC5, EIF2S2, TRMT61A, RNF17, SYMPK, SND1, SUDS3, SPAG5, HTATSF1, NCAPD2, ANXA11, ZNF516, BCLAF1,
SRSF6, SRRM2, NSF, DOCK2, NUDC, PURA, KIF21A, CNOT1, DCAF7, EMD, TRIP12, IPO9, NUCLEOLIN, CCNB1, ZMYND8, GATAD2B, TCF3, SPTBN1, H2AC21, WRN, NUDT21, MED28, NACC1, PIP, SAP30,
AGGF1, SRP19, YEATS4, COPG1, SACK1D, AFG2B, H2AC20, EPPK1, AURKA, SMARCAD1, DCTN2, DYNC2I2, ZNF217, GEMIN6, MORC3, FUS, DHX15, HMMR, GFI1B, STAB1, IKZF1, NIPBL, RBM45, APPL1, RFC5,
ARID4A, TNPO1, VASP, MSH6, SF3B1, PBRM1, SENP3, ARAP1, SAP130, DNAJA1, AURKB, HNRNPF, BCL11B, CNOT10, VPS51, GPHN, USO1, H2BC26, U2AF1, SRSF7, ENAH, CHERP, TP53BP1, DDX19B, CPSF4,
FBXO30, EIF3B, SUMO1, ACTB, RANBP2, ABCF3, FIP1L1, BABAM1, NR2E1, CDC16, UBE2M, SNAPC4, GATAD1, BRD8, TANC2, EHD1, NCOR2, PRPF3, MARK2, SRSF5, CTTNBP2NL, PHF21A, DDX17, SF3B2, OLA1,
HNRNPA1, H3C15, IQGAP1, MAP2K2, GNAS, TLK1, RPS18, FAF1, ARHGEF1, HNRNPAB, EIF4A2, PSMC3, UPF1, ATR, H2BC13, PSMC5, LTF, RAVER1, MYO15B, ACIN1, SSBP2, RUVBL1, PTBP1, HDIP1, BUB1B,
SINHCAF, HUWE1, UBE2S, CSTF3, PFKP, LENG9, SQSTM1, GTF3C3, NEK9, EXOC5, PRP4K, CPNE3, EIF3G, DNAJC13, FANCI, AFG2A, CKAP5, RUNX1, ADH5, SMARCA4, TUBA3E, CCNT1, FERMT1, IDH2, TAL1,
MELK, CTNNA1, BAZ1A, RERE, TIAL1, MSH3, DTYMK, PPP2CB, ZNF592, SIN3A, PABPC1, RPL4, CAPZA1, TRRAP, NR2F6, MRE11, CCT5, CDC73, RAD21, HDAC1, ECT2, EIF2S3, GEMIN4, RPL8, RBM15,
SHROOM3, SF3A1, RXRB, PSMD3, SEH1L, DDX6, NUP93, ZC3HC1, NAP1L1, POLE, HSPB1, NELFB, MTA2, TPX2, ARF5, EXOC1, CIZ1, SMARCB1, BRCA1, STN1, WRNIP1, USP39, BUB3, PPP2CA, SNRPA,
EIF5B, BRMS1L, TRIP13, HSPD1, CHD1L, XRCC6, DDX46, TAF15, SRSF2, XRCC4, RPL19, G3BP2, ELF2, ORC2, KIF27, RBM7, VRK1, APBB1IP, LRRC40, BEND3, HTR4, RACGAP1, RBM14, MCM2, KIF4A,
SMARCA1, H2BC21, OXSR1, FANCD2, EIF2B4, FUBP1, RPL3, AQR, H2BC3, KPNA3, CTTN, ANKRD11, STK24, TRAP1, PSMD1, ZNF827, SRSF4, CHD7, DEPDC7, HIP1R, ANKRD12, VPS33A, PPP2R1A, ACTR1A, MVP,
WDR18, SFI1, LYL1, DDX3X, TAOK1, DDB1, HDLBP, PFDN6, CSNK2B, BRMS1, ZMYM3, EIF4G2, ACTR2, TNFAIP2, BRIX1, INTS1, NELFCD, PRPF19, SMC4, HSPA6, DNM2, FEN1, PLEC, MAP2K3, BCL3,
MASTL, RBBP4, SRRM1, DNM1L, H2AC25, CHD4, EHD4, SHOC2, SNRPA1, ZBTB2, SMARCE1, PARP1, IPO5, H2AC12, NSUN5, HLTF, KANK1, ATRX, PELP1, ANAPC7, STAT3, SF3A3, POLR3D, ADNP, THAP1,
PTBP3, XPO6, DNTTIP1, PUF60, PSMC6, SIN3B, HNRNPA0, TRERF1, GNB3, ESCO2, RPL13, GATAD2A, HSPA8, HNRNPR, DYNLL1, POGZ, EHMT1, CTBP1, SRSF11, DCTN1, EPB41L3, TUBA4A, TBL1X, RAD50, YBX3,
PCNA, MAGEE2, SFPQ, NAT10, NF1, MTPAP, DYNC1H1, EIF3I, CDKN2AIP, RPS6KB2, SEC31B, TLN1, XRN2, HBS1L, KPNA6, RB1, AP1B1, GFI1, CDC5L, INTS13, PIK3R4, H2BC15, PLRG1, PRPF6, RNF130,
RBBP5, USP10, WDR33, CDK12, GTF3C1, RTCB, RPS25, GTF3C5, SNRPD1, WIZ, HSPA4, RPL23A, RPL22, METTL13, PRKDC, ACTL6A, PELO, CSNK2A1, NUP153, KPNA2, HDAC3, BCL11A, CCT3, RFC3, COPB1,
SAP30L, SNX12, HMG20B, UBL4A, USP24, H2BC5, PRKAG1, SUMO3, PABPN1, DEFA1, ERAL1, XPO5, GSDME, H2AC7, EHMT2, SERPINH1, CBFA2T3, SSBP3, SUGT1, COPG2, U2AF2, SF3B4, RPS6KA4, DPF2, PWWP2A,
RUVBL2, COPS6, SCAF8, ZBTB7C, RFC4, FHOD1, DOCK8, TPR, H2BC11, ING1, SMARCD1, THOC2, H4C6, PTBP2, ARFGEF2, SNX2, MAP7, MIDEAS, DDX23, MLH1, SMN2, SMC2, DDX47, HAUS7, HELLS,
LMNA, NIBAN2
